microRNA set: AC064871.3
Species: Homo sapiens
Database: miEAA, NPInter mature

microRNAs (1):
- hsa-miR-412-3p
